3-keto-sphinganine metabolic process (GO:0006666)
Mus musculus, miEAA, GO Annotations indirect mature

microRNAs (4):
mmu-miR-3110-5p mmu-miR-5125 mmu-miR-1892 mmu-miR-129-5p
